Organism: Homo sapiens
Source: DSigDB
Evidence: ChEMBL activity

Targets (16):
- ODC1 (ornithine decarboxylase 1)
- TUBA4A (tubulin alpha 4a)
- TUBA3E (tubulin alpha 3e)
- TUBA1A (tubulin alpha 1a)
- TUBB2B (tubulin beta 2B class IIb)
- TUBB (tubulin beta class I)
- TUBA1C (tubulin alpha 1c)
- TUBA1B (tubulin alpha 1b)
- TUBB1 (tubulin beta 1 class VI)
- TUBB4A (tubulin beta 4A class IVa)
- TUBA3C; TUBA3D
- TUBB4B (tubulin beta 4B class IVb)
- TUBB3 (tubulin beta 3 class III)
- TUBB2A (tubulin beta 2A class IIa)
- TUBB8 (tubulin beta 8 class VIII)
- TUBB6 (tubulin beta 6 class V)

Compound: vincristine
